Disease: Charcot-Marie-Tooth disease type 2B
Species: Xenopus laevis
Database: Alliance of Genome Resources disease annotations
Description: A Charcot-Marie-Tooth disease type 2 that has material basis in heterozygous mutation in the RAB7 gene on chromosome 3q21.
Identifier: DOID:0110159
Synonyms: Charcot-Marie-Tooth disease, autosomal dominant, type 2B; Charcot-Marie-Tooth disease, axonal, Type 2B; Charcot-Marie-Tooth disease, neuronal, Type 2B; Charcot-Marie-Tooth Neuropathy, Type 2B; CMT 2B; CMT2B
Parent terms: is a Charcot-Marie-Tooth disease type 2; is a autosomal dominant disease
Evidence codes: IEA electronic annotation

Associated genes (2):
- rab7a.L (RAB7A, member RAS oncogene family L homeolog): implicated via orthology, IEA based on RAB7A (Hsa)
- rab7a.S (RAB7A, member RAS oncogene family S homeolog): implicated via orthology, IEA based on RAB7A (Hsa)
